Organism: Homo sapiens
Source: Harmonizome dataset DISEASES Text-mining Gene-Disease Association Evidence Scores 2025
Set type: disease
Association: gene-disease associations from automated text-mining of biomedical literature
Measurement: association by text-mining

Genes (236):
LAPTM4A, TAC1, BMP2, CRP, ACAN, NGF, IL1B, SCN9A, IL6, TRPV1, TNF, CKB, CKMT2, CKMT1B, CKM, NFASC, SCN10A, CNTN1, DPYSL5, TRPA1, IL1A, BDNF, ALB, AMPH, KNG1,
MAG, ASIC3, CD4, MMP3, ARTN, IL10, SCN11A, PTGS2, OPRM1, VASN, CXCL8, PIK3C2A, TGFB1, MOG, MMP13, GDF6, NEFL, LIPN, BIN1, ACE, IL4, CCL2, IL17A, CNTNAP1, GFAP,
KCNS1, LGI1, CD68, INS, GDF5, TTR, PRTN3, NF1, CNTNAP2, SCN3A, ATF3, ADAMTS5, ADAMTS3, BMP7, ADAMTS4, IFNG, NEFH, AIF1, UCHL1, P2RX3, COL6A1, MBP, CD8A, ENO2, TBPL1,
CACNA1H, IGF1, GPT, GAD2, MYOM2, PTH, JUN, SYP, TRPM8, TSPO, UFL1, TNFSF11, MUSK, F2, KLHL11, GDNF, CACNA1B, BGLAP, P2RX4, TLR4, POMC, CCL3, NPY, GFRA3, SCN8A,
CCL5, PNMA2, PDYN, FGF2, F3, SOX9, PMP22, IL2, TRPV4, SEPTIN9, HCN3, FOS, SOD1, ACE2, ELN, CD99, MMP9, TIMP1, C9orf72, IL1RN, TARDBP, ZIC4, NFKB1, MMP1, FUS,
GLDN, EPM2A, ANK1, NTRK1, DPP10, COL2A1, COL9A3, GSDMC, TGFB3, PXDNL, PXDN, GRM1, CD34, OR5H15, SPIC, COL9A2, SCN4A, B2M, PTPRC, GAPDH, BMP4, COL11A2, SCN1A, MTOR, FGF18,
CALCA, DPP6, FN1, TLR2, BGN, LEP, LUZP4, CACNA1I, FGF9, SLC12A5, KCNA2, CX3CL1, IL13, FGF16, SMN1, WIPF3, TNFRSF1A, AKT1, ATP12A, FGF4, ATP4A, GAP43, FGF22, FGF3, FGF6,
GDF2, FGF20, FGF17, FGF5, SOST, CCR2, PIK3CA, CX3CR1, FGF8, RUNX2, CASP1, FGF10, SLC1A2, CCL4, SST, IL18, PIK3CG, OR2G3, FGF7, CCDC91, IHH, PENK, OSTF1, PIK3CB, RNMT,
PRX, CXCL10, PIK3CD, TNFRSF11B, STAT3, IFNA1, CTLA4, CD99L2, HTR2A, P2RX2, IFNB1, NTRK2, RSPO2, SMN2, ACTB, PRKCG, TACR1, PIEZO2, SPP1, GRIN2B, GRIA1, GJB1, PTHLH, COMT, LRP5,
PAX1, RBFOX3, NCAM1, SLC6A5, FLYWCH1, GFRA1, CD19, SOX1, SDC1, CD1E, MAPT

Gene list: Radiculopathy
